Disease: neurodevelopmental disorder with microcephaly, absent speech, and hypotonia
Species: Homo sapiens
Database: Alliance of Genome Resources disease annotations
Description: An autosomal recessive intellectual developmental disorder that is characterized by global developmental delay, hypotonia with virtually no motor skill acquisition, and profoundly impaired intellectual development with absent speech and that has material basis in homozygous or compound heterozygous mutation in the FLVCR1 gene on chromosome 1q32.
Identifier: DOID:0051030
Synonyms: NEDMISH
Parent terms: is a autosomal recessive intellectual developmental disorder; is a microcephaly; is a Muscle Hypotonia; is a speech disorder
Evidence codes: IAGP association of genotype and phenotype

Associated genes (1):
- FLVCR1 (FLVCR choline and heme transporter 1): implicated, IAGP
